Familial Mediterranean fever
Homo sapiens, Orphanet rare diseases and associated genes

Familial Mediterranean fever (FMF) is an autoinflammatory disorder characterized by recurrent short episodes of fever and serositis resulting in pain in the abdomen, chest, joints and muscles.

Identifier: ORPHA:342
Parent terms: is a Genetic systemic disease with glomerulopathy as a major feature; is a Autoinflammatory syndrome with immune deficiency; is a Hereditary periodic fever syndrome

Associated genes (1):
- MEFV (MEFV innate immunity regulator, pyrin): disease-causing germline mutation(s)
